GO term: dipeptidase activity
Species: Aspergillus nidulans FGSC A4
Database: Gene Ontology annotations
Description: Catalysis of the hydrolysis of a dipeptide.
Identifier: GO:0016805
Parent terms: is a exopeptidase activity
Child terms with annotated genes: metallodipeptidase activity (2)
Aspect: molecular function
Evidence codes: IBA biological aspect of ancestor; IDA direct assay; IEA electronic annotation

Genes annotated directly (4):
- ANIA_06462 (M20 family metallopeptidase): enables, IBA; IEA
- pepP: enables, IDA PMID:11976965
- ANIA_06640 (M20 family metallopeptidase): enables, IBA; IEA
- ANIA_00224 (dipeptidase): enables, IBA; IEA

Further genes annotated to more specific terms (1):
ANIA_03459
